AT1G72220
Arabidopsis thaliana, AGRIS AtRegNet

Unconfirmed direct targets, activated, PMID 25265867 (1):
VND7
